# Sinoatrial Block

Organism: Homo sapiens
Source: Harmonizome dataset CTD Gene-Disease Associations
Set type: disease
Association: gene-disease associations by manual literature curation
Measurement: association by literature curation

Disturbance in the atrial activation that is caused by transient failure of impulse conduction from the sinoatrial node to the cardiac atria. (Human Phenotype Ontology, HP_0012723)

Genes (28):
LMNA SLC22A1 ADRB1 ABCB1 KCNH2 CASP3 MAPK3 MAPK1 HCN4 SLC22A3 CYP3A4 TNF DRD2 CYP2D6 CYP2C8 CYP2C9 SLC22A2 CASP8 DRD1 VEGFA BCL2 FAS GFAP NOS3 FOS
IL6 CXCL8 NPPA

Link: http://ctdbase.org/detail.go?type=disease&acc=MESH:D012848
